Organism: Homo sapiens
Source: Harmonizome dataset GO Biological Process Annotations
Set type: biological process
Association: gene-biological process associations from curated gene annotations
Measurement: association by literature curation

Genes (15):
IL23R, FOXP3, PRG2, IDO1, DLL1, CD274, EPX, TNFRSF21, JAK3, TNFRSF9, IL23A, TRIB2, IL12B, PDCD1LG2, LILRB1

Gene list: negative regulation of interleukin-10 production
Any process that stops, prevents, or reduces the frequency, rate, or extent of interleukin-10 production. (Gene Ontology, GO_0032693)
Link: http://amigo.geneontology.org/amigo/term/GO:0032693
